Set: MP_ABNORMAL_SYNAPTIC_VESICLE_CLUSTERING
Species: Mus musculus
Database: MSigDB 2026.2.Mm, Mammalian Phenotype Ontology
Description: any functional anomaly in the process of accumulation of synaptic vesicles at the active zone of presynaptic membranes
Exact source: MP:0004793

Members (10):
- Ap1s2 (adaptor-related protein complex 1, sigma 2 subunit)
- Cdh2 (cadherin 2)
- Ctnnb1 (catenin beta 1)
- Eps15l1 (EGFR pathway substrate 15-like 1)
- Fgf22 (fibroblast growth factor 22)
- Fgf7 (fibroblast growth factor 7)
- Fgfr2 (fibroblast growth factor receptor 2)
- Kif1a (kinesin family member 1A)
- Syn1 (synapsin I)
- Zdhhc5 (zinc finger, DHHC domain containing 5)
